Organism: Homo sapiens
Source: Harmonizome dataset SynGO Synaptic Gene Annotations
Set type: biological term
Association: gene-biological terms associations from curated gene annotations
Measurement: association by literature curation

Genes (21):
RAB3B CDK5R1 CASP3 PSEN1 RAPGEF4 PRKAR1B LPAR1 PLD1 SYN1 ARHGDIA C9orf72 BLOC1S1 PPP3R1 PLS3 DNAJC5 NRXN1 SNAP29 BLOC1S6 VPS18 BSN SCRN1

Set: regulation of synaptic vesicle cycle
